vertical orbital dystopia
Mus musculus, Mouse Genome Informatics, Mammalian Phenotype annotations of single-gene genotypes

the orbits do not lie on the same horizontal plane, that is, one eye is lower than the other

Identifier: MP:0030253
Synonyms: eyes at different heights; misaligned eyes; unequal eye height; uneven eyes; vertical misalignment of the orbits
Parent terms: is a abnormal eye distance/ position; is a abnormal orbit morphology

Genes whose perturbation gives this phenotype (1):
- Gena359: Gena359/Gena359<+>
